Organism: Rattus norvegicus
Source: Gene Ontology annotations
Aspect: biological process
Evidence codes: IMP mutant phenotype

Genes annotated directly (1):
- Mir25 (microRNA 25): involved in, IMP (occurs in cardiac muscle cell; occurs in neonate stage) PMID:24161931

Further genes annotated to more specific terms (34):
- Akap1 (A-kinase anchoring protein 1)
- Apc (APC regulator of WNT signaling pathway)
- Cav3 (caveolin 3)
- Cited2 (Cbp/p300 interacting transactivator with ED-rich tail 2)
- Ctdp1 (CTD phosphatase subunit 1)
- Cxadr (CXADR cell adhesion molecule)
- Foxp1 (forkhead box P1)
- G6pd (glucose-6-phosphate dehydrogenase)
- Gja1 (gap junction protein, alpha 1)
- Gsk3a (glycogen synthase kinase 3 alpha)
- Hdac2 (histone deacetylase 2)
- Kcnk2 (potassium two pore domain channel subfamily K member 2)
- Mapk11 (mitogen-activated protein kinase 11)
- Mir1 (microRNA 1)
- Mir1a-1 (microRNA 1a-1)
- Mir451a (microRNA 451a)
- Mir873 (microRNA 873)
- Nog (noggin)
- Pak1 (p21 (RAC1) activated kinase 1)
- Pi16 (peptidase inhibitor 16)
- Ppara (peroxisome proliferator activated receptor alpha)
- Pten (phosphatase and tensin homolog)
- Rbm10 (RNA binding motif protein 10)
- Rbp4 (retinol binding protein 4)
- Rgs2 (regulator of G-protein signaling 2)
- Rgs4 (regulator of G-protein signaling 4)
- Sav1 (salvador family WW domain containing protein 1)
- Tbx5 (T-box transcription factor 5)
- Tgfbr2 (transforming growth factor, beta receptor 2)
- Tomm70 (translocase of outer mitochondrial membrane 70)
- Tp73 (tumor protein p73)
- Vgll4 (vestigial-like family member 4)
- Yy1 (YY1 transcription factor)
- Zfp418 (zinc finger protein 418)

GO term: negative regulation of cardiac muscle tissue growth
Any process that stops, prevents, or reduces the frequency, rate or extent of cardiac muscle growth.
Identifier: GO:0055022
Synonyms: down regulation of cardiac muscle growth; down-regulation of cardiac muscle growth; downregulation of cardiac muscle growth
Parent terms: is a regulation of cardiac muscle tissue growth; is a negative regulation of heart growth
Regulates: negatively regulates cardiac muscle tissue growth
Child terms with annotated genes: negative regulation of cardiac muscle cell proliferation (18); negative regulation of cell growth involved in cardiac muscle cell development (16)
